Set: MFE319
Species: Homo sapiens
Database: Harmonizome dataset DepMap CRISPR Gene Dependency
Description: Uterine Adenosquamous Carcinoma cell line (Cancer Dependency Map)
Link: https://depmap.org/portal/cell_line/ACH-000988
Set type: cell line
Association: gene-cell line associations by sensitivity of cell line to gene knockdown
Measurement: relative cell proliferation

Genes (815):
NAGK, MORC3, TMED9, SEMA6A, SOX6, MECOM, EMILIN3, C1orf226, GPC4, SNX33, RHOBTB1, CXorf65, SLC17A4, GALNTL6, ARMH3, SLC44A2, TMEM238, ETFRF1, FAM241A, DESI1, ARHGDIA, FBXL8, CFAP184, CACNA1I, BACE1,
CHSY3, DUSP19, RALGPS1, FZD9, TTN, CPT2, ASZ1, OPN5, ACADVL, HLTF, C12orf43, TDRD1, DIAPH1, POMK, ZNF253, FBXO31, ABCD3, SALL1, FAM3A, GATD3, ERO1A, ECPAS, ABHD8, KLK11, MYBPC2,
LAMP2, DLX1, ZNF580, THBS4, NFKBID, BCAS3, PTBP3, TCEAL4, DRAXIN, SFT2D2, KCNQ2, AJAP1, HIBADH, ATXN7L3B, SEC14L3, NXNL2, IL34, TUBA1A, TIPE3, PNMA1, SHOC1, ADAT1, RAVER1, FHIP2B, FZD1,
SP8, EME1, USP24, P2RX7, TM9SF2, SDF2, ANXA2R, CDK5RAP1, RAPGEF2, COLGALT1, SLC38A4, OR5B17, CLCN6, SOCS4, CACNA2D1, MED13L, C19orf81, SLC5A1, SIX4, SSH2, ASB15, RHBDD2, TMEM254, CDC50B, GDNF,
SLC6A15, HELQ, IGFBP1, TNFAIP8, SLC35E1, F2R, SLC16A11, MIER3, LMO4, ARSH, C20orf144, MAP3K20, ALKBH6, IRX3, IRX6, ACOT6, HECW1, KCNQ3, TLR6, C2orf15, PITX3, ARHGEF28, UGCG, BARX1, RARB,
FAM89B, SHC4, DIABLO, ASB3, CCSER1, LCORL, ALK, NLRP10, SCNN1B, NAGLU, SERPINA4, NR3C2, ANGPTL2, DNMT3B, TMEM205, TPH2, CHAC1, SLC5A10, SPIRE1, PSD4, ALKBH5, CCDC198, SLC51B, NDUFA12, JPH4,
ADAM10, MYLIP, TJP2, DTHD1, SDF2L1, SLC2A12, PRR23A, AKAP6, HOXC5, ARFGEF1, UTS2B, GP1BA, ZNF804B, PEX2, NUAK1, TMED7, HNRNPLL, GRID2, MSX2, ROPN1L, SPAG4, SCML2, HOXA11, COMTD1, KIFC2,
VEGFA, ABAT, SPATA16, ASB6, LRRC75A, CETP, TNNC2, KCNV2, FEM1B, S1PR5, TUSC1, PCIF1, PRDM6, NME3, OCA2, POLL, DAPP1, IL6, SLC35F3, MPV17L, ZBTB48, PURA, DHRS1, SELENOW, SFRP2,
RNF133, TMCO4, TAS2R46, RGS3, ZNF727, CRP, LRRC66, TAOK2, ZNF836, RAB11FIP2, MUS81, SLC6A12, CYP26A1, B3GNT9, F3, R3HDM1, CDO1, RIPPLY3, H1-4, GLIPR1L1, FBXL15, SLC10A5, IL1RAPL2, PAQR3, GZMA,
HNRNPD, CCN1, KCTD11, PODXL, CCR2, SRMS, ADPGK, LACTB, ACTL7A, ZC3HC1, PRICKLE2, TYR, FSD1L, CUX2, XKRX, CT47B1, SIGMAR1, ITIH3, PARPBP, MMP7, TAF4, CA7, CCDC66, IGFBP4, THEM4,
EEF1AKMT2, INPP4A, MYF5, CAPS, CHMP4C, CCSAP, THY1, TMTC3, FZD8, PIK3R1, RND3, CD70, MS4A5, VSIG2, ADAP2, RASD2, VASN, UBN1, POFUT2, SPZ1, MVB12A, BRK1, MFSD1, LRRC3B, SNAP91,
RALY, GNAQ, WDR54, TMIGD1, MAP3K19, GASK1A, CDCA7, HOXB5, PPIP5K1, PPL, GPATCH2, MAP7, LARP6, TSNAX, RAX, GLRA1, FBN3, SLC28A3, HYAL2, SNX1, CTNND2, CABP7, ARL8A, KRTAP23-1, TCF20,
AGRN, MOCOS, GALC, SYNGR1, OR13H1, TNKS, RELT, OTUD7B, NLGN4X, GABARAPL1, ISM1, BHLHE41, RCN2, AGTR2, DPYS, PAX8, ENTHD1, CRAMP1, HOXD13, SMDT1, GPR12, URGCP, MAP3K11, CCT8L2, THEM5,
PDILT, SECISBP2L, GNAT1, SPECC1, HLF, IDH3B, C1QTNF7, TMEM53, SLC35D2, EMX1, SHPK, QTRT1, AP1G2, AHR, ST8SIA6, MT1X, SEMG1, ARF5, VMO1, DBNL, DNAJC10, PEX11B, TMPO, PRDX5, HOXB7,
SLC9C2, NUFIP2, TMBIM4, MACROD2, PGBDF, RNF6, CIMIP1, USP40, SDR39U1, OPRM1, SLC12A3, TMEM229B, KLK12, SAMD15, HSPB9, HOXB6, LIPE, CCDC15, PLEKHG4B, PTPRU, DTD2, FAP, ALDH1A2, WFDC2, POPDC1,
CBLN2, INPP5A, SELENON, HOXB8, TRIM9, YPEL3, TMEM243, GIPC1, FLVCR2, OIT3, CEBPD, TMEM132D, UBXN10, DIDO1, CYB561D2, IFIT3, ZNF280B, CADM1, TMEM61, HBS1L, AKR1A1, CTSO, KLHDC8B, HMGA2, L3MBTL1,
STK3, CIDEB, DUOXA2, PPIL6, SDHAF1, MIB1, RSPH3, JAKMIP2, PIWIL3, SLC25A24, PGM1, CDH5, TMEM256, CCDC88B, IGFN1, ITGA4, CLEC10A, BNIP3, SLC47A1, CEP112, ZKSCAN3, OR4K14, NIPAL2, FAM219A, DERL2,
LMNB1, C1orf94, HES7, SAR1B, SLC8B1, SCAF11, CARD6, GPR101, TBC1D30, KIAA1549L, CHST2, PTPRB, VSTM4, DIPK1A, SERF2, CSNK1G1, ZNRF4, DAP, RTL5, MAZ, IER3IP1, SNX10, PEX1, DUSP16, SAAL1,
CEMP1, TDRD5, SCGB2A1, WRN, ZNF430, PEX6, RAB23, PHF21B, ARSB, TMEM202, KIAA1549, TM4SF18, NAA16, ERF, AMPD3, SGCA, ARMCX3, TTLL7, AMBP, VXN, LRFN4, FAM180A, TXNRD2, DUS4L, OSCP1,
ZNF831, GPRIN2, LPO, SLC12A6, PGK2, FAM13B, NUDT7, ADRA2A, MAP4K1, NAPSA, ANGPTL6, ARSJ, NRN1, NRG2, GPR68, OR4D2, BMF, MATK, PTH1R, DNAJC6, FOS, FAM169A, PIK3R2, DDX19A, MMP26,
TTC22, MEX3A, QKI, HOXC8, PSPC1, HOXC10, KLF9, COMMD8, LRRC70, FNIP2, PDHA2, CNOT11, TRIT1, BTBD7, NSUN6, MCCC1, ADAP1, ACACB, PRDX2, EEF1AKMT4, RTKN2, COIL, GPX8, IL6R, BPIFB3,
ZNF618, CIROZ, CFAP126, ZFR2, ST8SIA2, USH1G, PLAC9, SOWAHB, PTAR1, P3H4, BABAM1, SORBS1, CDH17, WASF1, TMEM45A, TIAM1, TMC7, ZNF98, HTR2C, UQCC4, ZNF579, ZBTB47, RAET1E, MKS1, GULP1,
RASSF4, CEACAM19, WDR87, LHX9, DOK6, ART3, SMCR8, GSTA4, ADPRH, PXN, CD33, ERBB2, ZNF397, CIZ1, KLHL13, CNTNAP3B, ALDH1B1, CTSE, AKNA, FUCA1, FBXL13, ZNF449, WRNIP1, ETFB, SEC24A,
FHIT, TRIM29, TTL, HOXD9, TMEM59, SLX4, PID1, STT3B, ADAMTS19, HNF1B, OR2A5, GGACT, ARMCX1, APBB3, DOCK3, TNFSF8, TRIM32, FMNL1, ELL3, SREK1IP1, FGF1, SNURF, OR2H1, ITGA1, DUSP3,
PAGE4, ASNSD1, SDCBP, TMEM201, PRODH2, WDTC1, AKAP3, TBC1D20, NEURL1, OR6C65, CTIF, OR2B6, SMAD9, CFAP263, MAP1B, MYO1F, APOBEC3A, MIER1, TAFA4, EID2B, KRT74, HPS3, JAK3, OR5B3, IL17RC,
TMEM163, TMEM70, PZP, ZNF845, ANKK1, CLPSL2, ALDH3A2, ZBTB21, HAP1, APC, RPE65, HOXD11, AQP3, SLFN12L, MIMS1, BCDIN3D, REST, CERT1, DCP1B, PAQR9, GOLGA6B, PSENEN, H2AC8, RPL22L1, FNDC3B,
PHAF1, HOXA1, TRABD2B, RAB38, STIM2, CCDC13, GARRE1, ENSA, DPF1, INHBB, CDKN2B, SREBF1, CBLL2, HSPA6, DCAF17, TRIM49D1, ACE, ONECUT3, EPHX2, TMC3, CRK, WNT5B, DDAH2, MBOAT1, GGCX,
RAB18, CRH, SLC4A1AP, CCDC142, FCMR, LYPD3, PRMT2IP, PNKD, CNOT6, YIPF5, SMTN, PLEKHF2, FUT3, ZNF782, CFAP119, SPTLC3, TTC21B, PPFIA2, KIF26B, TYRO3, ACHE, PRDM9, ACYP1, KLHL3, RAI1,
SESN2, SLC7A13, ATOSA, TRIM61, TAS2R14, SRRM2, CBX6, SYNCRIP, TMEM151A, CDCP1, SPNS2, ZNF621, SAMD4B, MAPK8IP1, OTOR, LAMC2, GDAP1L1, MAN2C1, SIGLEC6, PEX26, TLCD3B, ASH1L, NHLRC3, RSAD1, ZNF45,
AVEN, SLC35F1, C2orf76, LRWD1, CLEC7A, CTSL, CNP, RPL3L, KRT20, ELF4, TRIM8, IL18, NHERF4, OS9, LUZP2, CKAP2, OGFRL1, HYDIN, ANKRD65, ADAMTS15, PTPN21, FHIP1A, CPO, MSRB3, GOLM2,
CDK14, C22orf23, CATSPER4, OPALIN, ALKAL1, SOWAHC, CUBN, C17orf58, TSFM, GFRA1, ICOS, TCF7L1, BHMT, MLLT6, GJB7, UPP2, B3GNT5, ANOS1, CEP290, WDR41, TEX15, SV2C, ZDHHC20, CHRD, MAPK3,
PTGES2, FAM111B, SLC33A1, PLEKHH1, CPNE3, LARP1, MKRN1, EDN1, SIGLEC9, JTB, C19orf73, PDX1, VOPP1, P2RY14, ZFR, SCARB2, PON1, MLH1, CNIH4, SLC29A4, OTUD4, FRMPD1, CSTA, NLN, SERTAD4,
FIGN, ZNF768, ZNF714, ZSCAN25, DDN, HEPH, CD109, DIP2B, LETM2, TMEM273, ESYT1, DHRS4, RHOXF1, DUSP26, RNASE1
